Organism: Gallus gallus
Source: Gene Ontology annotations
Aspect: biological process
Evidence codes: IBA biological aspect of ancestor; IEA electronic annotation

Genes annotated directly (1):
- TNFRSF1B (TNF receptor superfamily member 1B): involved in, IBA

Genes annotated directly: involved in, IEA (4):
CD28 CTLA4 LGALS3 VTCN1

Further genes annotated to more specific terms (43):
- A0A8V0YZH6
- ANXA1 (annexin A1)
- ARG2 (arginase 2)
- BMP4 (bone morphogenetic protein 4)
- CD276 (CD276 molecule)
- CD3E (CD3 epsilon subunit of T-cell receptor complex)
- CD81 (CD81 molecule)
- CEBPB (CCAAT/enhancer binding protein beta)
- CRTAM (cytotoxic and regulatory T-cell molecule)
- DLG5 (discs large MAGUK scaffold protein 5)
- FADD (Fas associated via death domain)
- FOXJ1 (forkhead box J1)
- GLMN (glomulin, FKBP associated protein)
- GPNMB (glycoprotein nmb)
- HHLA2 (HHLA2 member of B7 family)
- IGF1 (insulin like growth factor 1)
- IGF2 (insulin like growth factor 2)
- IGFBP2 (insulin like growth factor binding protein 2)
- IHH (indian hedgehog)
- IL12B (interleukin 12B)
- IL15 (interleukin 15)
- IL2RA (interleukin 2 receptor subunit alpha)
- IL6ST (interleukin 6 signal transducer)
- IRF1 (interferon regulatory factor 1)
- JAK2 (Janus kinase 2)
- LAPTM5 (lysosomal protein transmembrane 5)
- MAPK8IP1 (mitogen-activated protein kinase 8 interacting protein 1)
- NCK1 (NCK adaptor protein 1)
- NCKAP1L (NCK associated protein 1 like)
- PRKAR1A (protein kinase cAMP-dependent type I regulatory subunit alpha)
- PTPN22 (protein tyrosine phosphatase non-receptor type 22)
- PTPRC (protein tyrosine phosphatase, receptor type C)
- RASAL3 (RAS protein activator like 3)
- RC3H1 (ring finger and CCCH-type domains 1)
- SCRIB
- SDC4 (syndecan 4)
- SHH (sonic hedgehog)
- TFRC (transferrin receptor)
- TMEM131L (transmembrane 131 like)
- TNFRSF21 (TNF receptor superfamily member 21)
- TRAF6 (TNF receptor associated factor 6)
- TYK2 (tyrosine kinase 2)
- ZBTB7B (zinc finger and BTB domain containing 7B)

GO term: regulation of T cell proliferation
Any process that modulates the frequency, rate or extent of T cell proliferation.
Identifier: GO:0042129
Synonyms: regulation of T lymphocyte proliferation; regulation of T-cell proliferation; regulation of T-lymphocyte proliferation
Parent terms: is a regulation of lymphocyte proliferation; is a regulation of T cell activation
Regulates: regulates T cell proliferation
Child terms with annotated genes: regulation of immature T cell proliferation (4); positive regulation of T cell proliferation (24); negative regulation of T cell proliferation (19); regulation of activated T cell proliferation (12); regulation of alpha-beta T cell proliferation (8)
